Organism: Rattus norvegicus
Source: miRDB v6.0
Method: targets predicted by MirTarget, scored from 50 to 100; a score above 80 is most likely real

Predicted targets, score 80 to 90 (56):
- Abcb11 (ATP binding cassette subfamily B member 11)
- Actr6 (actin related protein 6)
- Ankrd17 (ankyrin repeat domain 17)
- Arnt2 (aryl hydrocarbon receptor nuclear translocator 2)
- Atg4a (autophagy related 4A, cysteine peptidase)
- Capn7 (calpain 7)
- Cast (calpastatin)
- Cd209a (CD209a molecule)
- Cdh2 (cadherin 2)
- Ctsc (cathepsin C)
- Cul5 (cullin 5)
- Dmac2l (distal membrane arm assembly component 2 like)
- Elavl4 (ELAV like RNA binding protein 4)
- Fam98a (family with sequence similarity 98, member A)
- Foxk2 (forkhead box K2)
- Gabpa (GA binding protein transcription factor subunit alpha)
- Gls (glutaminase)
- Gpx3 (glutathione peroxidase 3)
- Hnmt (histamine N-methyltransferase)
- Idh2 (isocitrate dehydrogenase (NADP(+)) 2)
- Itgb1 (integrin subunit beta 1)
- Krcc1 (lysine-rich coiled-coil 1)
- Mex3c (mex-3 RNA binding family member C)
- Mrc1 (mannose receptor, C type 1)
- Myo9b (myosin IXb)
- Nlgn1 (neuroligin 1)
- Nsd1 (nuclear receptor binding SET domain protein 1)
- Ntng1 (netrin G1)
- Nudt12 (nudix hydrolase 12)
- Oxr1 (oxidation resistance 1)
- Pck1 (phosphoenolpyruvate carboxykinase 1)
- Pdzd8 (PDZ domain containing 8)
- Pik3ca (phosphatidylinositol-4,5-bisphosphate 3-kinase, catalytic subunit alpha)
- Plscr4 (phospholipid scramblase 4)
- Prpf40a (pre-mRNA processing factor 40A)
- Pter (phosphotriesterase related)
- Rab21 (RAB21, member RAS oncogene family)
- Rad17 (RAD17 checkpoint clamp loader component)
- Rbm26 (RNA binding motif protein 26)
- Retreg1 (reticulophagy regulator 1)
- Rundc3b (RUN domain containing 3B)
- Scara5 (scavenger receptor class A, member 5)
- Scn2a (sodium voltage-gated channel alpha subunit 2)
- Slc13a2 (solute carrier family 13 member 2)
- Slc8a1 (solute carrier family 8 member A1)
- Socs6 (suppressor of cytokine signaling 6)
- Sumo2 (small ubiquitin-like modifier 2)
- Sycp1 (synaptonemal complex protein 1)
- Tjp1 (tight junction protein 1)
- Tmem181 (transmembrane protein 181)
- Tmem237 (transmembrane protein 237)
- Tmprss11d (transmembrane serine protease 11D)
- Ube2l3 (ubiquitin-conjugating enzyme E2L 3)
- Ugdh (UDP-glucose 6-dehydrogenase)
- Usp42 (ubiquitin specific peptidase 42)
- Zfp385b (zinc finger protein 385B)

Predicted targets, score 90 to 100 (41):
Adamts7, Adm, Araf, Atl2, Atxn2l, Bcap29, Bcor, Bdnf, Cacna1d, Cntn4, Cyria, Dusp8, Elavl2, Esyt1, Fmr1, Gak, Hapln1, Kbtbd8, Lpar1, Map3k4, Mef2a, Mocs2, Mpzl2, Pde6d, Phf20l1,
Ppp3r1, Rnf19a, Samd4a, Satb2, Scn3b, Serpinb2, Six4, Slc4a10, Slc7a11, Slitrk4, Snx16, Spata1, Spock3, Tent4b, Tmem184c, Zbtb11

Transcript models since retired from RefSeq, score 80 or more (2):
NM_001012095, NM_001106467

microRNA: rno-miR-379-3p
